MSL3 (Homo sapiens): relations recorded in MSigDB transcription factor motif sets

MSL3 has its expression controlled by CEBPA; ETS2; FOXD3; FOXJ1; FOXJ2; FOXL1; FOXO4; FOXQ1; MAF; MAZ; MEF2A; TEF.